Organism: Homo sapiens
Source: Harmonizome dataset HMDB Metabolites of Enzymes
Set type: metabolite
Association: protein-metabolite associations by manual literature curation
Measurement: association by literature curation

Genes (34):
- APOA1 (apolipoprotein A1)
- APOA4 (apolipoprotein A4)
- APOA5 (apolipoprotein A5)
- APOB (apolipoprotein B)
- APOC3 (apolipoprotein C3)
- APOE (apolipoprotein E)
- CD36 (CD36 molecule (CD36 blood group))
- CEL (carboxyl ester lipase)
- CES1 (carboxylesterase 1)
- CETP (cholesteryl ester transfer protein)
- CPT1A (carnitine palmitoyltransferase 1A)
- CPT1B (carnitine palmitoyltransferase 1B)
- CPT2 (carnitine palmitoyltransferase 2)
- DGAT1 (diacylglycerol O-acyltransferase 1)
- DGAT2 (diacylglycerol O-acyltransferase 2)
- LIPA (lipase A, lysosomal acid type)
- LIPC (lipase C, hepatic type)
- LIPE (lipase E, hormone sensitive type)
- LIPF (lipase F, gastric type)
- LIPG (lipase G, endothelial type)
- LPL (lipoprotein lipase)
- MGLL (monoglyceride lipase)
- MOGAT1 (monoacylglycerol O-acyltransferase 1)
- MOGAT2 (monoacylglycerol O-acyltransferase 2)
- MOGAT3 (monoacylglycerol O-acyltransferase 3)
- MTTP (microsomal triglyceride transfer protein)
- P4HB (prolyl 4-hydroxylase subunit beta)
- PLB1 (phospholipase B1)
- PNLIP (pancreatic lipase)
- PNLIPRP1 (pancreatic lipase related protein 1)
- PNLIPRP2 (pancreatic lipase related protein 2 (gene/pseudogene))
- PNPLA3 (patatin like domain 3, 1-acylglycerol-3-phosphate O-acyltransferase)
- PNPLA4 (patatin like domain 4, phospholipase and triacylglycerol lipase)
- SLC27A1 (solute carrier family 27 member 1)

Gene list: TG(24:0/22:1(13Z)/20:2n6)
Link: http://www.hmdb.ca/metabolites/HMDB47328
